Transcription factor: TERF1 (telomeric repeat binding factor 1)
Species: Homo sapiens
Database: ChEA3 tissue library, colon
Content: genes co-expressed with the factor in samples of this tissue

Co-expressed genes (300):
EIF4E RPGRIP1L ZNF37A XRCC2 AP4S1 CDIN1 STK3 RBM28 MMS22L DDHD1 ZNF620 RNF115 METTL8 THUMPD1 SCAI PTCD2 RP11-455G16.1 GSTO2 KIAA0825 LCLAT1 MAP3K15 TYW5 GPALPP1 ZNF121 ICE2
RNFT2 HDIP1 ZNF714 OLA1P3 ZNF37BP RAD51D FNTA RPAP2 KCNB1 TTC7B COA1 INTU TEX9 ZNF791 MIPOL1 PUS7L FAM227A ZNF621 ZNF365 SCD5 ZNF562 IFT22 ZNF670-ZNF695 MEIOC FAM241A
IFT81 CLN5 TTL CYB5R5 THAP6 USP49 ZNF480 FAM228B ACBD7 DNAJC10 YAF2 ZSCAN30 MORC4 PDCD6IPP2 KAT7 GVQW1 ORC4 STK33 RP11-111M22.2 AGO3 CFAP418 SHC4 TMEM116 DNAL1 DNTTIP2
FAAP24 PPP5D1P HTN1 PCNX4 ZNF445 LDHAL6CP DENND2C ASB3 KCNE4 TMC2 FER CFAP74 DTWD1 CCDC122 BEND6 ABRAXAS1 NME7 CEP135 ZDHHC15 AL023806.1 CCDC125 ESCO2 ODF2L INTS6 ZBTB37
ZNF200 NEDD4 TOR1AIP2 FGF13 EFCAB6 TCTN1 ZNF7 SKA1 DBT CDC20B SFXN2 ADAMTS16 WDPCP ZNF555 TIGD1 RP11-749H20.3 FBXL2 AP002962.1 SRD5A1 ADAM32 TMEM212 FRK MTRFR CCDC144A SMAD2
AL354822.1 SLC27A5 ARSG FTO POTEI ARHGAP22 MTO1 CCDC150 PLEKHD1 ANKLE1 ZNF483 CAPS2 ZNF674 RP11-453N18.1 ACTR3B TMEM192 KYNU EYS POU5F2 SCLY PIAS2 RP5-1000K24.2 KCNG4 ARL17A RCN2
CORIN ZNF557 UNC80 RP11-646I6.3 CCDC30 SLC7A14 PDE12 KIAA1328 KLRD1 DDX19A PGBD4 CACNB4 CYSLTR1 KIR3DX1 CYP46A1 NRDE2 HELB CFAP92 TRUB2 UGGT2 KCNV1 DYNAP CMSS1 CSMD3 RP11-307A17.2
MLANA FOXL2NB RILPL1 GALR1 MPHOSPH9 PLA2G2C ZNF527 TMEM45A TTC34 CFL1P1 WHAMMP3 RP11-169L17.3 SIM2 FBXO22 TSPAN10 CCNYL2 AC008072.1 ZNF382 CCDC171 NEK5 MAB21L3 ZNF431 ZNF639 DNAH11 CHAF1B
LRCH3 HNRNPA1P54 GADL1 AC000367.1 LINC02210 MED17 USP8 TCEANC2 ZC3H8 SPATA6L PPIP5K2 AP3B2 PIK3C3 PCDHA4 ST8SIA5 CSPG4P12 SSTR2 ZNF738 TBC1D32 MYLK3 SHISA9 VIRMA CEP97 CFAP251 ZNF519
NQO2 DRC8 NFX1 NPFFR1 CEP89 SLC2A11 EFCAB3 C8orf34 SLC35E3 ATXN3 RP5-1063M23.3 ERVW-1 PDZD9 RGS17 ACOXL CTCFL TPH2 CEP126 WTIP RPS6KA5 GINS3 MED28 GLIPR1L2 METTL6 HTN3
NPHP1 UNC13C SLC4A1AP TRIM72 DDX25 CFAP69 DUSP19 RP11-551L14.4 ZNF850 ADAMTSL3 SHPRH OR7D2 ZNF225 ZNF8 TOGARAM2 SEC14L6 EPPIN LYRM4 ZBTB8B TRIM73 IMPG2 ZNHIT3 PKD1L2 LYRM7 WHAMMP2
RP11-484L7.2 FAR2P1 CCDC127 TSPAN19 ANKRD20A19P HOOK3 SAG OPRM1 TRAPPC3L ZFP42 ZNF891 SRGAP1 SLC9A7 PGBD2 GPR83 ZNF780A FCF1 ZNF713 ICA1L SPTLC3 ATP9B TRIM13 RP11-124L9.2 SLC25A30 ZNF788P
